Organism: Danio rerio
Source: Gene Ontology annotations
Aspect: biological process
Evidence codes: IMP mutant phenotype

Genes annotated directly (1):
- neurog1 (neurogenin 1): acts upstream of or within, IMP PMID:18716202

Further genes annotated to more specific terms (7):
- dock1 (dedicator of cytokinesis 1)
- egr2b (early growth response 2b)
- sbf1 (SET binding factor 1)
- erbb3b (erb-b2 receptor tyrosine kinase 3b)
- adgrg1 (adhesion G protein-coupled receptor G1)
- nsfa (N-ethylmaleimide-sensitive factor a)
- kifbp (kinesin family binding protein)

GO term: posterior lateral line nerve development
The process whose specific outcome is the progression of the posterior lateral line nerve over time, from its formation to the mature structure. The posterior lateral line nerve innervates hair cells of the PLL and projects to an octavolateralis column in the hindbrain that consists of the medial octavolateralis nucleus (MON), the caudal octavolateralis nucleus, and the magnocellular nucleus.
Identifier: GO:0048918
Synonyms: caudal lateral line nerve development; PLLN development
Parent terms: is a lateral line nerve development; part of posterior lateral line system development
Child terms with annotated genes: efferent axon development in posterior lateral line nerve (2); posterior lateral line nerve glial cell differentiation (6); afferent axon development in posterior lateral line nerve (1)
